Epithelial cell:Corneal Epithelium
Homo sapiens, Enrichr library CellMarker Augmented 2021

Set type: marker genes of a cell type
Resource: http://biocc.hrbmu.edu.cn/CellMarker/

Genes (98):
- TRIM38 (tripartite motif containing 38)
- OAS2 (2'-5'-oligoadenylate synthetase 2)
- CD69 (CD69 molecule)
- BCL2A1 (BCL2 related protein A1)
- IRF1 (interferon regulatory factor 1)
- KLF2 (KLF transcription factor 2)
- HLA-E (major histocompatibility complex, class I, E)
- GADD45B (growth arrest and DNA damage inducible beta)
- BTG1 (BTG anti-proliferation factor 1)
- HLA-B (major histocompatibility complex, class I, B)
- SELPLG (selectin P ligand)
- TNFSF8 (TNF superfamily member 8)
- NLRC5 (NLR family CARD domain containing 5)
- TNFRSF1B (TNF receptor superfamily member 1B)
- CASP1 (caspase 1)
- DDX60L (DExD/H-box 60 like)
- STX11 (syntaxin 11)
- PTPRE (protein tyrosine phosphatase receptor type E)
- GBP2 (guanylate binding protein 2)
- TAPBPL (TAP binding protein like)
- CTSS (cathepsin S)
- CYTIP (cytohesin 1 interacting protein)
- CSRNP1 (cysteine and serine rich nuclear protein 1)
- UBA7 (ubiquitin like modifier activating enzyme 7)
- PTGER4 (prostaglandin E receptor 4)
- FOS (Fos proto-oncogene, AP-1 transcription factor subunit)
- PRDM1 (PR/SET domain 1)
- CASP4 (caspase 4)
- MVP (major vault protein)
- PPP1R15A (protein phosphatase 1 regulatory subunit 15A)
- LSP1 (lymphocyte specific protein 1)
- KLF6 (KLF transcription factor 6)
- BTN3A1 (butyrophilin subfamily 3 member A1)
- GPR183 (G protein-coupled receptor 183)
- BIRC3 (baculoviral IAP repeat containing 3)
- SP100 (SP100 nuclear body protein)
- CCL4 (C-C motif chemokine ligand 4)
- SAMD9L (sterile alpha motif domain containing 9 like)
- TAGAP (T cell activation RhoGTPase activating protein)
- EVI2B (ecotropic viral integration site 2B)
- CD44 (CD44 molecule (IN blood group))
- ZFP36L2 (ZFP36 like 2 zinc finger CCCH-type)
- TMEM71 (transmembrane protein 71)
- TNFRSF14 (TNF receptor superfamily member 14)
- TMEM106A (transmembrane protein 106A)
- ZFP36 (ZFP36 zinc finger CCCH-type)
- GBP1 (guanylate binding protein 1)
- B2M (beta-2-microglobulin)
- MCL1 (MCL1 apoptosis regulator, BCL2 family member)
- EPSTI1 (epithelial stromal interaction 1)
- TGFBR2 (transforming growth factor beta receptor 2)
- ERN1 (endoplasmic reticulum to nucleus signaling 1)
- IL7R (interleukin 7 receptor)
- NFKBIA (NFKB inhibitor alpha)
- IRF9 (interferon regulatory factor 9)
- DUSP1 (dual specificity phosphatase 1)
- ARHGDIB (Rho GDP dissociation inhibitor beta)
- TNFAIP3 (TNF alpha induced protein 3)
- APOBEC3G (apolipoprotein B mRNA editing enzyme catalytic subunit 3G)
- CARD16 (caspase recruitment domain family member 16)
- SERPINB8 (serpin family B member 8)
- GLIPR1 (GLI pathogenesis related 1)
- CSGALNACT2 (chondroitin sulfate N-acetylgalactosaminyltransferase 2)
- SP140L (SP140 like nuclear body protein)
- HERPUD2 (HERPUD family member 2)
- CLEC2B (C-type lectin domain family 2 member B)
- ADGRE5 (adhesion G protein-coupled receptor E5)
- TANK (TRAF family member associated NFKB activator)
- JUNB (JunB proto-oncogene, AP-1 transcription factor subunit)
- PLK3 (polo like kinase 3)
- APOL3 (apolipoprotein L3)
- SUSD6 (sushi domain containing 6)
- HLA-C (major histocompatibility complex, class I, C)
- GBP3 (guanylate binding protein 3)
- LRRFIP1 (LRR binding FLII interacting protein 1)
- NFKBIZ (NFKB inhibitor zeta)
- STK10 (serine/threonine kinase 10)
- ABI1 (abl interactor 1)
- NECAP2 (NECAP endocytosis associated 2)
- PSMB9 (proteasome 20S subunit beta 9)
- USP4 (ubiquitin specific peptidase 4)
- ISG20 (interferon stimulated exonuclease gene 20)
- TRIM22 (tripartite motif containing 22)
- NAGK (N-acetylglucosamine kinase)
- FOSB (FosB proto-oncogene, AP-1 transcription factor subunit)
- YPEL5 (yippee like 5)
- SAT1 (spermidine/spermine N1-acetyltransferase 1)
- ARPC2 (actin related protein 2/3 complex subunit 2)
- HLA-F (major histocompatibility complex, class I, F)
- PHF11 (PHD finger protein 11)
- STK17B (serine/threonine kinase 17b)
- RIN3 (Ras and Rab interactor 3)
- SP110 (SP110 nuclear body protein)
- RAC2 (Rac family small GTPase 2)
- RNF149 (ring finger protein 149)
- RIPK3 (receptor interacting serine/threonine kinase 3)
- PNRC1 (proline rich nuclear receptor coactivator 1)
- ELF1 (E74 like ETS transcription factor 1)
